Organism: Homo sapiens
Source: GenCC gene-disease validity submissions

Genes (1):
- LEMD2 (LEM domain nuclear envelope protein 2): limited (autosomal dominant, Ambry Genetics); strong (autosomal dominant, Labcorp Genetics (formerly Invitae)) PMID:28135719 PMID:30905398; moderate (autosomal dominant, G2P) PMID:30905398 PMID:37867468; strong (autosomal dominant, PanelApp Australia) PMID:30905398 PMID:37867468; 1 more

Disease: Marbach-Rustad progeroid syndrome
Identifier: MONDO:0859147
